Organism: Dictyostelium discoideum
Source: Gene Ontology annotations
Aspect: biological process
Evidence codes: IBA biological aspect of ancestor

Genes annotated directly (1):
- DDB_G0288913 (hypothetical protein): involved in, IBA

GO term: negative regulation of telomere maintenance via telomerase
Any process that stops, prevents, or reduces the frequency, rate or extent of the addition of telomeric repeats by telomerase.
Identifier: GO:0032211
Synonyms: down regulation of telomere maintenance via telomerase activity; down-regulation of telomere maintenance via telomerase activity; downregulation of telomere maintenance via telomerase activity
Parent terms: is a regulation of telomere maintenance via telomerase; is a negative regulation of telomere maintenance via telomere lengthening; is a negative regulation of DNA biosynthetic process
Regulates: negatively regulates telomere maintenance via telomerase
